Cra iModulon
Escherichia coli K-12 MG1655, iModulonDB, dataset modulome

Regulator: Cra
Function: Central carbon metabolism; glycolytic flux-dependent regulation via fructose sensing
Category: Carbon Metabolism
Overlap with the known regulon: precision 91%, recall 13%
Method: independent component analysis of an RNA expression compendium
Expression variance explained: 0.24%

Member genes:
- cra (b0080): DNA-binding transcriptional dual regulator Cra [Transcription]
- adhE (b1241): aldehyde-alcohol dehydrogenase [Energy production and conversion]
- ppsA (b1702): phosphoenolpyruvate synthetase [Carbohydrate transport and metabolism]
- fruA (b2167): fructose-specific PTS multiphosphoryl transfer protein FruA [Carbohydrate transport and metabolism]
- fruK (b2168): 1-phosphofructokinase [Nucleotide transport and metabolism]
- fruB (b2169): fructose-specific PTS multiphosphoryl transfer protein FruB [Carbohydrate transport and metabolism]
- epd (b2927): D-erythrose-4-phosphate dehydrogenase [Coenzyme transport and metabolism]
- crp (b3357): DNA-binding transcriptional dual regulator CRP [Transcription]
- nirB (b3365): nitrite reductase catalytic subunit NirB [Energy production and conversion]
- nirD (b3366): nitrite reductase subunit NirD [Inorganic ion transport and metabolism]
- gpmM (b3612): 2,3-bisphosphoglycerate-independent phosphoglycerate mutase [Nucleotide transport and metabolism]
